Organism: Mus musculus
Source: Gene Ontology annotations
Aspect: cellular component
Evidence codes: IBA biological aspect of ancestor; IDA direct assay; IEA electronic annotation; ISO sequence orthology

Genes annotated directly (9):
- Nectin1 (nectin cell adhesion molecule 1): located in, ISO; IEA
- Trpv2 (transient receptor potential cation channel, subfamily V, member 2): located in, IDA PMID:20357111
- Zfyve27 (zinc finger, FYVE domain containing 27): is active in, IBA | located in, IDA PMID:17082457; IEA; ISO
- Exoc7 (exocyst complex component 7): located in, IDA (part of CNS neuron (sensu Vertebrata)) PMID:21389209
- Dcc (DCC netrin 1 receptor): located in, ISO
- Gap43 (growth associated protein 43): located in, IEA
- Exoc4 (exocyst complex component 4): is active in, IBA | located in, IDA PMID:21389209
- Lamp5 (lysosomal-associated membrane protein family, member 5): located in, IDA PMID:17215451; IEA
- Flrt3 (fibronectin leucine rich transmembrane protein 3): located in, IEA

GO term: growth cone membrane
The portion of the plasma membrane surrounding a growth cone.
Identifier: GO:0032584
Parent terms: is a cellular anatomical structure; part of plasma membrane; part of growth cone
